microRNA set: regulation of epithelial cell proliferation involved in lung morphogenesis (GO:2000794)
Species: Mus musculus
Database: miEAA, GO Annotations indirect mature

microRNAs (8):
- mmu-miR-343
- mmu-miR-124-5p
- mmu-miR-202-3p
- mmu-miR-145a-5p
- mmu-miR-124-3p
- mmu-miR-202-5p
- mmu-miR-712-5p
- mmu-miR-3473c
